# microvillus

Organism: Homo sapiens
Source: miEAA, miRPathDB GO Cellular component mature

microRNAs (2):
hsa-miR-145-5p, hsa-miR-34a-5p
